Organism: Homo sapiens
Source: DisGeNET, all sources
Class: Disease or Syndrome

Score 0.3 or more (8):
CRP, MMP9, FPR1, CD14, GGT1, IL1B, IL10, TNF

Score 0.1 to 0.3 (71):
MMP2 CCL2 MMP3 HMGB1 MMP13 AGER NTRK1 ADRB1 MET VCAM1 VIP NAMPT CXCL2 LBP PPARA CLDN1 POSTN PLG ELANE ITGB2 GLT6D1 SIGLEC5 MFSD1 BIRC5 C1R
C1S LYST COL3A1 DKC1 ADGRE1 FGF3 GFI1 ICAM1 IFNG IL1A IL6 CXCL8 IL17A MMP1 MMP8 MPO NOTCH2 OCRL TNFRSF11B PARN PTGS2 SRP54 TERC TERT TLR2
TLR4 VDR AP3B1 TNFSF11 MCM3AP TCIRG1 TINF2 RTEL1 WRAP53 SLC35C1 NOP10 FERMT1 NHP2 TENM2 USB1 CTC1 CRACR2A GORAB NKAIN2 PKN2-AS1 LINC02022

Score below 0.1, mostly text-mined (602):
DEFB1, IL1RN, VEGFA, TLR9, CDKN2B-AS1, DEFB4A, TGFB1, SOST, DEFB4B, IL4, S100A8, NLRP3, F2RL1, PPARG, DEFB103B, IL17F, DEFB103A, BTF3P11, CASP3, CSF1, IL13, IL18, MT-CO2, PTX3, BSG,
CAMP, CASP1, CCR5, CTLA4, ESR1, HSPD1, ITGAM, NFKB1, SERPINE1, SERPINF2, MAPK1, S100A9, TIMP3, TNFRSF11A, IL22, FOXP3, HSPA14, MIR146A, MTCO2P12, AHR, ALB, RUNX2, CD36, CD40LG, COX8A,
CRK, MAPK14, CTSK, FCGR2B, FCGR3A, GABPA, HIF1A, HLA-DRB1, IL2RA, INPP5D, LEP, LTA, LTF, MIF, MMP7, MYD88, NFE2L2, NPY, PRTN3, PTH, REN, CXCL12, SOD2, ADAM17, TIMP1,
WNT5A, AIMP2, NR1I2, GRAP2, EDIL3, OLFM1, AHSA1, RNF19A, POLDIP2, SLC52A1, NOD2, COL25A1, IL33, IL34, PCSK9, MIR142, MIR21, TRAP, AGT, ALDH2, APOE, APP, ATM, BCL2, CALCA,
CAT, CD68, CDK9, CTSC, CLU, CSF3, CTNNB1, CTSS, CYP1A1, DNMT1, ATN1, EGF, ELN, F2R, FCGR2A, FGF2, FOXO1, FN1, GIP, GSTM1, HGF, IGF1, IGFBP5, IL2, IL6ST,
IL11, MBL2, MEFV, MMP12, MSMB, MST1, MUC4, NFATC1, P2RX7, PON1, PTPN2, RARRES2, RELA, RNASE3, SELE, SETMAR, SFRP5, STAT1, SYT1, GCFC2, TRBV20OR9-2, THBS1, TIMP2, TIMP4, TLR1,
CXCR4, ST8SIA4, TNFSF13, ADIPOQ, ANP32B, TNFSF13B, DKK1, SIRT1, PADI4, CD274, MBL3P, TREM2, TREM1, ODAM, TUG1, THNSL2, GORASP1, WNK1, SLC52A2, TMPRSS13, LMLN, PWAR1, MLKL, IFNL1, MALAT1,
RTL1, C20orf181, FGD5-AS1, ACP5, ADA, ADM, ADRB2, JAG1, AGTR1, AKT1, ALPP, ANPEP, ANXA1, APAF1, APEX1, BIRC3, XIAP, APOB, APOH, APRT, AQP3, AR, ATF4, AZU1, BGLAP,
CEACAM1, PRDM1, BMP1, BMP2, BMP4, C1QA, C3, C5, CALR, CASP8, CASP9, CAV1, CBS, CD1A, CD1D, CD27, CD28, CD38, CD40, CD44, CD69, CD74, CD81, LRBA, CDKN2A,
CDKN2B, CEACAM5, CFTR, CEACAM7, CHGA, CISH, CCR1, CCR4, CCR6, CMKLR1, COL5A1, CRYGD, CSF1R, CSF3R, CTSG, CYP1B1, CYP2E1, DDOST, DECR1, DEFA1, DEFA4, DLD, DLX5, DMD, DMP1,
DSC1, DSC3, RCAN1, DSG1, ECE1, S1PR1, ELAVL1, ENO1, ENO3, EPHA3, EPHB2, EPO, ERCC2, ETS1, FABP4, PTK2B, FBN1, FCGR3B, FCN2, FGB, FGF7, FOLR1, FOS, FOSB, GAD1,
GATA3, GC, GCG, GCHFR, GEM, GH1, GHRHR, GIPR, GLP1R, CXCR3, FFAR1, GPT, GPX1, GRN, CXCL1, GSTT1, GTF2H1, HBB, HDC, HLA-B, HMOX1, HNRNPL, HPX, HSPB1, HSPB2,
TNC, IBSP, IFN1@, IFNB1, IFNGR1, JCHAIN, IL1R1, IL4R, IL5, IL6R, CXCR2, IL12A, IL12B, IL12RB2, IL16, IRF4, IRF5, ISG20, ITGAE, ITGAL, ITGB6, JAK1, KDR, KIR3DL1, KLRB1,
KRT13, KRT19, LAD1, LDLR, LEPR, LPO, SMAD6, MAFD1, MAFD2, MFAP1, MFGE8, MME, MMP10, MNAT1, CD200, MSX2, MT1A, GADD45B, NFKBIL1, NFYA, NGF, GNE, NOS2, NOS3, PNP,
NPM1, NT5E, OPRM1, OSM, P2RX1, P2RX3, P2RX4, P2RX5, P2RY1, P2RY2, PRDX1, SERPINB2, PCNA, PF4, PGF, PI3, PIK3CA, PIK3CB, PIK3CD, PIK3CG, PIN1, PLAU, PLEK, PLTP, PPIA,
PPP1R1A, PROS1, PTHLH, PTPRA, RAC2, RBP4, RCN1, ROS1, RPS19, RXRA, S100A1, S100A2, S100A4, S100B, CCL3, CCL5, CCL25, CXCL5, SELL, SELP, SET, SH3BP2, SHBG, SLC2A1, SLC2A4,
SLIT3, SP1, SPG7, SPIB, SST, SSTR2, STAT2, SULT1A1, ABCC8, SYK, TAC1, TCF7L2, TCF12, PRDX2, TFRC, TGM4, TH, TLL1, TLR3, TP53, TPM3, TRAF6, TWIST1, TYRO3, VAV1,
VEGFC, BEST1, IL1R2, CRSA, DDX39B, TFEB, GHS, ARHGEF5, CDR3, RECK, BHLHE40, SOCS1, VAMP8, TNFSF12, IL18R1, NRP1, HDAC3, PROM1, CDK5R1, SQSTM1, TIMELESS, HSPB3, SELENBP1, HAP1, SOCS3,
CCRL2, P2RX6, SLC33A1, IL32, PDLIM7, SOCS6, CD163, VAMP3, NTN1, NCR2, NCR1, PTGES, SDC3, PLPPR4, NR1H4, LRPPRC, EBI3, DDX39A, MAEA, CRISP3, NOD1, YAP1, HAX1, ZBTB18, KHDRBS1,
PTGES3, NES, TOB2, HPSE, LILRB1, FASTK, IL24, RIPK3, SLC7A9, WDHD1, ADAMTS7, PADI2, PARK7, HSPA4L, P2RX2, JMJD6, CAMTA1, ANGPTL2, HEY1, NUP62, IL17RA, QPCT, PART1, HAVCR1, IL37,
IL17C, HPGDS, SETD2, TBX21, DELEC1, DCTN4, BFAR, TLR7, TLR8, NME8, IL23A, CCHCR1, LEPROT, FAM20A, ASPN, DRAM1, MEG3, YOD1, SLC50A1, KCNQ5, FAM20C, CHPT1, SLAMF7, ZNF410, NLRC4,
IL21, ACE2, BACH2, PANK3, DHX40, EHMT1, DHDDS, PTGES2, DCSTAMP, MAP1LC3B, MIXL1, NLRC5, ABCC11, MTG1, DNER, SFXN1, CDCA5, UCN3, IL22RA2, MRGPRX2, ZNF513, CD200R1, DEFB104A, NEK7, IL23R,
LBX2-AS1, DDX53, NLRP6, COPD, IFNL3, LINC01566, NLRP10, GPR141, IL31, GTF2H5, MIR100, MIR125A, MIR126, MIR132, MIR143, MIR144, MIR148A, MIR155, MIR17, MIR182, MIR200A, MIR200C, MIR214, MIR22, MIR23A,
MIR27A, TNFSF12-TNFSF13, MIR335, MIR381, DEFB104B, MIR4435-2HG, DEFA1A3, MIR584, DEFA1B, LINC00687, OIP5-AS1, C1R, ZGLP1, MIR543, MAFD4, ZNF667-AS1, MAFD6, BOP, MIR1226, MRLN, P2RX5-TAX1BP3, PTCSC3, PGR-AS1, MYMX, CDR1-AS,
UPK3B, LOC107984137

Disease: Periodontitis
UMLS: C0031099
